congenital disorder of glycosylation Ij
Xenopus laevis, Alliance of Genome Resources disease annotations

A congenital disorder of glycosylation I that is characterized by hypotonia, intractable seizures, developmental delay, microcephaly and severe fetal hypokinesia and has material basis in homozygous or compound heterozygous mutation in the DPAGT1 gene, which encodes UDP-GlcNAc:dolichyl-phosphate N-acetylglucosamine phosphotransferase, on chromosome 11q23.

Identifier: DOID:0080562
Synonyms: CDG1J; CDG Ij; CDGIj; congenital disorder of glycosylation 1j; congenital disorder of glycosylation type 1J; congenital disorder of glycosylation, type IJ
Parent terms: is a congenital disorder of glycosylation type I; is a autosomal recessive disease
Evidence codes: IEA electronic annotation

Associated genes (1):
- dpagt1.L (dolichyl-phosphate (UDP-N-acetylglucosamine) N-acetylglucosaminephosphotransferase 1 (GlcNAc-1-P transferase) L homeolog): implicated via orthology, IEA based on DPAGT1 (Hsa)
